GO term: vacuolar lumen
Species: Aspergillus nidulans FGSC A4
Database: Gene Ontology annotations
Description: The volume enclosed within the vacuolar membrane.
Identifier: GO:0005775
Parent terms: is a intracellular organelle lumen; part of vacuole
Child terms with annotated genes: fungal-type vacuole lumen (6); autophagosome lumen (1)
Aspect: cellular component
Evidence codes: IBA biological aspect of ancestor; IEA electronic annotation

Genes annotated directly (3):
- rny1: located in, IEA
- atg15 (triglyceride lipase ATG15): is active in, IBA
- ANIA_02903 (proteinase A): located in, IEA

Further genes annotated to more specific terms (7):
npc2, uapA, AN5812, ANIA_10986, cps1, cpyA, ANIA_06118
